T-helper cell differentiation
Macaca mulatta, Gene Ontology annotations

The process in which a relatively unspecialized thymocyte acquires specialized features of a T-helper cell.

Identifier: GO:0042093
Synonyms: helper T cell differentiation
Parent terms: is a CD4-positive, alpha-beta T cell differentiation
Child terms with annotated genes: T-helper cell lineage commitment (7); T-helper 1 cell differentiation (8); T-helper 2 cell differentiation (5); T follicular helper cell differentiation (7); T-helper 17 cell differentiation (7)
Aspect: biological process
Evidence codes: IEA electronic annotation

Genes annotated directly (2):
- IL12B (interleukin 12B): involved in, IEA
- PDP2 (pyruvate dehydrogenase phosphatase catalytic subunit 2): involved in, IEA

Further genes annotated to more specific terms (25):
ASCL2 BATF ENTPD7 GATA3 GPR183 ICOS ICOSLG IL10 IL21 IL6 IRF4 KMT2A MEN1 MTOR MYB NXPE3 PIK3R1 RORA SEMA4A SLAMF6 SPN STAT4 TBK1 TBX21 TMEM98
